# Hyperlipoproteinemia Type III

Organism: Homo sapiens
Source: DisGeNET, all sources
Class: Disease or Syndrome

Score 0.3 or more (2):
APOE, APOA5

Score below 0.1, mostly text-mined (26):
LDLR, APOB, LPL, APOA2, CETP, LPA, LPAL2, ABCA1, ALB, APOA1, APOC1, APOC2, APOC3, CAD, CD44, IAPP, ITGB2, TNFRSF25, TNFRSF10A, HPSE, SMUG1, LSR, SULF2, SERPINA13P, HLP,
LINC01672

UMLS: C0020479
